GO term: S100A8 complex
Species: Rattus norvegicus
Database: Gene Ontology annotations
Description: A protein complex composed of a S100A8 dimer and capable of binding to toll-like receptor 4 (TLR4).
Identifier: GO:1990661
Synonyms: S100A8 homodimer
Parent terms: is a protein-containing complex
Aspect: cellular component
Evidence codes: IEA electronic annotation; ISO sequence orthology

Genes annotated directly (1):
- S100a8 (S100 calcium binding protein A8): part of, IEA; ISO
